Creatine kinase complex
Homo sapiens, Enrichr library Jensen COMPARTMENTS

Set type: proteins located in a subcellular compartment
Resource: http://compartments.jensenlab.org/

Genes (228):
MYH6, ADO, DDIAS, GC, KEL, PIGG, CKM, TNNC1, LMNA, HSPA9, SELENON, SLC25A20, ATP2A1, ACE, AK1, HP, GDF15, PPARGC1A, CKLF, HMGCR, UCP1, SULT1E1, CHKA, SGCG, CCNI,
SSPN, WDTC1, MYF5, NINJ1, RCSD1, HYDIN, SYNGR3, LILRB5, LDB3, POMGNT1, TNF, HCK, MYOM2, DYSF, TNNI3, POMT1, CYCS, S100B, SNRNP70, VCP, MKX, LDHA, OBSL1, RPL37, PCAT4,
CRP, LDHC, CFD, VDAC1, UROS, ADSS1, GCK, SLC22A13, TSPOAP1, CLIC1, HSPB3, PIK3C2A, TRIM54, EEF1D, CAPN3, KRT3, PAGE4, APOA1, SERPINC1, SERPING1, TNNT2, ALB, FUBP1, MIR206, GMPPB,
GNE, UTRN, GP6, RALGAPA1, ASB9, IFIH1, CKMT1B, NIPSNAP2, MB, MYL3, AK2, IL6, HSPA4, ELDR, FABP3, NPPB, ANO5, MYL6, ZFP36L2, CST3, SNCB, STX16-NPEPL1, HSA-MIR-140-3P, F2, RASL12,
CACTIN, SAA2, CNDP1, TPI1, NME4, ENO2, NLRP6, HSA-MIR-574-3P, CHKB, DMD, ACTC1, ALG14, HK2, HMGB1, XK, HSA-MIR-133A-3P, DAG1, CMPK2, INS, ANXA3, CRYAB, MGAM, FKTN, FXN, CTSB,
TBXT, HSPB2-C11orf52, MLX, MYOM3, MPO, ARHGEF26, AGL, DOCK3, ZDHHC23, CD40LG, MYF6, CKB, COL4A1, SELP, CAV3, HSA-MIR-486-5P, MYOD1, HSPB7, VSIR, DPM2, MYOT, SELENBP1, TEAD1, DPM3, LAMP2,
CKMT2, HSA-MIR-208A-3P, GAPDH, TTN, SGCD, KRT26, CKMT1A, MCAT, MYMK, APOB, HSPB1, CA3, HSA-MIR-499A-5P, SAMHD1, B3GALNT2, ALDOA, KANTR, PHB1, CPT2, SLC25A6, GAA, MYH7, SHC2, GAMT, AKT1,
ACTB, ATP5F1D, DNAJB6, FGF21, SOD3, SLC25A5, ALDOC, CS, F3, BAX, ENO3, RIPOR2, PIGM, FKRP, VPS13A, LAMA2, CMPK1, REN, CASP3, HK3, STK39, ZDHHC16, CDH16, MTSS1, GOT2,
PRDX6, SGCB, TTR, TPD52L2, MSTN, TNNI2, HSPG2, SLC25A28, FBXL4, HSA-MIR-454-3P, CMIP, E7EQ34, LDHB, MYL12B, TCAP, ELP1, HSP90AA1, CDC42EP4, CD36, TRIM63, MYOG, TMEM115, SLC35G5, MYL11, GSN-AS1,
SNORD50A, TNNT1, STH
